PD231826
Homo sapiens, Probes & Drugs

Targets (7):
- ALDH1A1 (aldehyde dehydrogenase 1 family member A1): biochemical pActivity 4.85
- FTL (ferritin light chain): biochemical pActivity 4.95
- HPGD (15-hydroxyprostaglandin dehydrogenase): biochemical pActivity 5.45
- HSD17B10 (hydroxysteroid 17-beta dehydrogenase 10): biochemical pActivity 4.6
- KDM4E (lysine demethylase 4E): biochemical pActivity 4.55
- NPSR1 (neuropeptide S receptor 1): biochemical pActivity 5.0
- TSHR (thyroid stimulating hormone receptor): biochemical pActivity 4.6
